Organism: Mus musculus
Source: MSigDB 2026.2.Mm, GO biological process

Members (163):
Git1 Gm45837 Nt5c1b Aldob Hdac4 Enpp1 Entpd7 Pkm Pfkl Fkrp Bpgm Gapdhrt Mtor Hk2 Stat3 Ifng Xpo4 Entpd6 Aldoart2 Pde10a Pfkfb3 Entpd5 Hkdc1 Nt5m Col6a1
Pde4d Pgam1 Ins2 Cbfa2t3 Ins1 Gmpr2 Dpys Gale Uchl1 Gapdhs Ppargc1a Arl2 Galt Ep300 Urad Pgam2 Itpa Nt5c3 Pfkfb2 Pde8b Ncor1 Pde7b Htr2a Pgk1 Pde4a
Ogt Prkaca Pde4c Hif1a Src Flcn Gnat1 Gpd1 Pfkm Psen1 Ier3 Ppara Myc Nt5e Tigar Slc4a4 Nudt9 Hspa12a Ddit4 Fbp1 Prkaa1 Gapdh Pfkfb1 Pde1a Eno1
Pde5a Foxk1 Hprt1 Pfkfb4 Nt5c2 P2rx7 Hint1 Uox Entpd1 Slc2a6 Pde9a Nt5c Mlst8 Nudt18 Gda Foxk2 Slc4a1 Zbtb20 Ucp2 Mfsd8 Ppp2ca Xdh Eno4 Actn3 Eno2
Mlxipl Tpi1 Zbtb7a Pnp Myog Pde4b Urah Eif6 Ada Mttp Khk Upp1 Pklr Cda Esrrb Prkaa2 Gpr87 Mpi Aldoc Rptor Prkag3 Nt5c1a Hk1 Arnt App
Igf1 Prkag2 Adpgk Mir1a-2 Il3 Upb1 Prkag1 Eno3 Ran Sirt6 Gck Tkfc Mir1a-1 Gapdhrt2 Galk1 Yap1 Gpi1 Fabp1 Upp2 Aldoa Ampd3 Lipa Jmjd8 Insr Hk3
Mtch2 Dpyd Bcl2l13 Nupr1 Entpd4 Rasl2-9 Pde7a Trim63 Pgk2 Pde8a Prxl2c Trex1 Pfkp

Gene list: GOBP_RIBONUCLEOTIDE_CATABOLIC_PROCESS
ribonucleotide catabolic process
Exact source: GO:0009261
